PRIM1 (Homo sapiens): relations recorded in MSigDB transcription factor motif sets

PRIM1 has its expression controlled by E2F1; TFDP1.